Organism: Candida tropicalis MYA-3404
Source: Gene Ontology annotations
Aspect: molecular function
Evidence codes: IEA electronic annotation

Genes annotated directly: enables, IEA (8):
ALI1 CTRG_03245 CTRG_04402 CTRG_05824 FESUR1 MCI4 NDH51 NUC2

Further genes annotated to more specific terms (7):
CTRG_05431, CTRG_01201, CFL11, CTRG_01700, EBP1, CTRG_02400, NCP1

GO term: oxidoreductase activity, acting on NAD(P)H
Catalysis of an oxidation-reduction (redox) reaction in which NADH or NADPH acts as a hydrogen or electron donor and reduces a hydrogen or electron acceptor.
Identifier: GO:0016651
Parent terms: is a oxidoreductase activity
Child terms with annotated genes: NADH dehydrogenase activity (6); NADPH dehydrogenase activity (1); oxidoreductase activity, acting on NAD(P)H, heme protein as acceptor (1); oxidoreductase activity, acting on NAD(P)H, quinone or similar compound as acceptor (6); oxidoreductase activity, acting on NAD(P)H, oxygen as acceptor (2)
